# en (engrailed)

Organism: Drosophila melanogaster
Source: ChIP-Atlas target genes
Method: ChIP-seq peaks within 1 kb of the transcription start site, averaged over public experiments; at most 1,000 genes are listed

Genes ranked by mean peak score (1000):
Dys, ome, CG13476, CG13300, CG30278, sc, Ntan1, dpn, mub, dpr18, CG12395, sdk, vn, in, Toll-9, CG42747, nolo, CG5493, Tollo, CG17121, Awh, CG2991, Ubx, kni, psq,
cnc, Imp, kay, CG14301, sima, eyg, upd2, bap, comm, chrb, sv, comm2, Bcat, CG13917, odd, svp, trn, knrl, CG8192, abd-A, ctrip, miple2, eya, dnc, CG3939,
dpp, nyo, Timp, CG10657, Mef2, cora, cysu, Gp150, CG46388, ORY, sty, LanB2, Toll-7, CG5953, pdm3, nrv2, CG46385, mam, Lam, Hel25E, wbl, CG11629, cher, CG10089, CG6497,
LpR1, fj, FER, shot, caps, chic, en, Kr, CG43867, Lmpt, CG9782, esn, smp-30, jvl, beat-Ia, Pde11, CG42272, dikar, Myc, Abcd3, Eip93F, H15, CG10492, LpR2, grh,
ds, Atxn7, aop, CG2875, AstA-R1, mid, magu, ZnT41F, mtgo, nab, dpr16, ac, Neto, CG9338, CG3961, mamo, drm, bs, CG11145, ct, Pka-R2, CG12128, vir-1, lig, emc,
sona, CG31612, z, boi, Glut4EF, snu, PH4alphaMP, Oscillin, Octbeta2R, pbl, Cyp18a1, CG8281, CG2765, mura, RnpS1, CG2246, fz4, Fkbp14, CG46395, bun, Cda4, TER94, raskol, tun, CG8249,
Pglym78, CG11882, CG6398, ptc, Eip74EF, Mp, CG45079, CG9171, hb, CG3349, Mad, KP78b, KP78a, tx, CG43980, CG31221, Nrg, mtd, Btk, CG32694, Cad86C, Best1, bi, SMC1, Hsp68,
Src42A, Kdm2, srp, CG11791, Sema2b, CG4496, jim, tup, CG8303, nw, drpr, GstD1, CG42788, MEP-1, CG42245, msi, Con, Antp, a6, Dfd, CG17544, CG42673, MCU, tsh, ck,
Lar, CG46244, CG7737, tacc, Tie, CG11353, Pax, nero, CG1910, tws, betaTub60D, Tsp96F, SppL, CG43386, ro, Cdc14, T48, mRpL13, CG10602, tio, Mpcp2, CG43246, PKD, CG5674, Cdk4,
Aldh, mirr, bowl, CG13739, RpL30, Ctps, CG45071, mtTFB1, Ccdc56, CG11658, CG42268, scyl, mld, HmgZ, Pka-C3, pyd, CG1142, CG30089, Tlk, Dlg5, Df31, CG4970, cu, Socs36E, Rho1,
Zasp52, r-l, dmrt93B, Rbp1-like, lobo, Sdr, SIFaR, Ufd1, NaPi-III, CG6073, CG34130, unc-4, Mmp1, rn, CG4565, HGTX, HDAC6, CG9114, nemy, otp, Synj, Taf1, lama, CG46456, Abl,
PhKgamma, CG31121, CG11069, Hr3, CG46321, spi, mib1, Galphai, Adk3, pum, chas, Shrm, Rala, Pif1B, Pif1A, Hex-A, inv, CG15822, Skel, P5cr-2, CG5823, retn, tfc, grnd, CG10283,
CG13707, Dora, Pdp1, Mhcl, Akt, Top1, Abd-B, GEFmeso, CG42697, grn, CG31809, dve, RpL7-like, PAN3, JhI-21, CG34164, CG32486, br, Gnf1, CG10005, tou, Rtnl1, dimm, C15, CG18766,
Eip75B, CG34376, CG34288, yem, MFS3, Ctl2, mfr, Tsp66E, Hph, Gmppb, CG6299, jagn, zfh2, ssp3, cib, GstT4, dan, ec, Smox, CG31869, opa, Syx13, ATP8A, smg, mlt,
CG5087, Gdi, LRR, dac, Eip63E, ph-d, Syx5, CG5861, CG8230, PAN2, CG43394, AIMP1, puc, CG14502, jef, RpS10a, CG46398, CG17129, CG6163, hppy, tok, ND-ASHI, Fum1, CG13630, mbl,
crol, dpy, Fbxl7, Tfb5, SelT, CG31917, E(spl)m3-HLH, CG33453, Sms, INPP5E, aru, toe, CG43711, Npc2b, CG3408, CG1850, Dok, Atg5, Ptx1, His3.3A, CG14036, gudu, CG5149, bbg, atilla,
SNF4Agamma, cad, stan, UQCR-Q, CG7896, CG13204, fd96Ca, sr, Kcmf1, vg, frtz, Tret1-1, CG17681, RhoGEF3, Ggamma30A, tud, COX7AL2, CG33325, TBC1D23, Pino, mor, alt, Hel89B, GstS1, CG7655,
CG6051, CG2059, CG1677, Meltrin, Orp8, inc, caup, CG14795, Sap-r, Galt, sol, peng, vap, lbl, CG12698, EcR, mthl9, Men-b, CG43192, Su(z)2, ttk, CG7530, CG3548, ATPsynF, Rbfox1,
Ptp61F, sob, nrv1, Svil, Sema1a, rt, 14-3-3zeta, Ziz, Obp28a, lbe, bero, wit, jing, Lnk, CG7692, Hr39, CG31626, Jheh2, stau, capt, Trl, Tango14, Spn55B, CG17698, CG12054,
ATPsynC, dod, al, Sod3, Diap1, Pbp49, Pabp2, CG42516, CG13430, BORCS7, Sema1b, HPS4, CG46304, unk, Pde8, Adss, scny, zf30C, CG4174, CG3097, CG13380, CG12093, Atg2, fru, CG42561,
CG31637, gsb, E(spl)m2-BFM, CG18507, stg, CG45544, Syx1A, Raf, snRNP-U1-70K, CG42354, Rab26, Pc, Unc-115a, Drat, pnr, bab2, kmr, sgll, klar, SCAP, Der-1, CG2993, exex, alph, CG31041,
CG32052, NKAIN, mei-P26, Lac, Hip14, PolD1, CG31279, Ent1, Plp, stwl, CG3919, Prosap, Akap200, tara, shn, CG8173, Tsp42Ee, Tsp42Ed, Pdk1, QIL1, CG9752, CG8414, Arms, ap, cindr,
Lim1, Cys, CG8066, fwd, Gint3, CG42306, gish, Ip6k, arm, RpL23A, Naa35, speck, CG31798, Sox14, eRF3, Mocs1, Esyt2, CG6310, galectin, ecd, CG13806, Clic, Cad96Ca, CG5902, CG31075,
CG13654, CG13603, Hacl, CG42709, ush, salm, dnt, CG9815, Snp, CG13501, upSET, Secp43, Nprl3, ND-B8, Myd88, Dpit47, CG6891, Adf1, eIF4G2, CG33111, kirre, chn, Rca1, Sar1, L,
pAbp, Sox21b, CG10600, ss, Spn27A, CG34310, Pomp, Traf4, SC35, pix, Srp68, DIP-iota, CG34345, Aldh-III, goe, mus312, mrva, fz3, Cdep, Cftr, CG42307, Rubicon, lmgB, lmgA, dar1,
CG17834, Ssdp, CG7985, ey, ato, Sgt1, CG3823, ex, REPTOR, HnRNP-K, vvl, CG42680, CG14400, oc, Pcd, CG34296, Sin3A, LRP1, CG2224, CDase, BTBD9, Atg8a, salr, Cnx99A, Teh1,
RasGAP1, Hsp70Ba, EDTP, CG15531, tkv, Ssl1, Pdk, Chro, CG4238, 18w, RpL37A, dgo, Prosbeta5, CG33298, CG6785, CG6770, tzn, CG3698, dome, Ubqn, Pi3K68D, ringer, VhaAC45, Gnptab, CG30389,
unc-5, PNPase, Gprk2, CG8788, CG44286, apt, Pgk, Mmp2, Bacc, trh, Unc-76, CG16903, tey, dlg1, Syt12, CG6126, CG31287, Dll, CG5390, CG4968, cno, l(3)L1231, CG11964, CG6330, aqz,
Cpsf6, CG18528, piwi, Orc4, CG12849, jumu, Irk1, CG46310, RpL23, CG13531, wun, caly, Lipt1, CG44242, CG42837, Tmem214, Syn, CG12814, CG9896, blot, bchs, Tep3, Etf-QO, fal, BNIP3,
Xrp1, Sgsh, CG6424, CG46315, CG10011, Ser, mrt, skd, Pdss2, Sirt2, CG4360, ASPP, Ubc6, CG13096, kek4, lectin-22C, Su(dx), Reck, Hacd2, Coq9, CG3407, CG31689, CG2924, B-H2, rib,
pros, Oatp30B, pita, Gfat1, CG17839, Optix, Cht2, CG8001, CG33181, CG12206, tld, rut, Fas3, Spn, htl, dre4, RpS29, Ald1, Fkbp59, CG31076, CG10543, nAChRalpha6, Fib, CG3085, pst,
brk, Sec63, Rip11, Nup35, Mob2, MED14, Duox, lectin-21Ca, Ugt316A1, Sfxn2, mRpL47, brp, Vsx2, Kdm3, CG9902, CG8176, nub, sfl, ara, Dr, Vha55, Tsp74F, Snx3, CG11899, lilli,
NTPase, Eip78C, CheA56a, CG30122, Eaf, toc, ems, Sirt1, DnaJ-H, Hr96, Fer3, EMC6, nuf, nan, dbo, DCP2, CG8490, subdued, smash, bam, Doc2, Notum, Capr, Aps, Tsp42Ea,
CG30159, Fatp2, pod1, lace, Rac2, PRL-1, EndoGI, C3G, Top2, Doc3, CG6479, CG6023, CG42662, Creld, CG10026, sgl, tay, fy, emb, Set2, CG1998, CG13024, numb, ftz-f1, Sox102F,
Cad96Cb, His2B:CG33910, His2B:CG33908, His2B:CG33906, His2B:CG33902, His2B:CG33900, His2B:CG33888, His2B:CG33886, His2B:CG33884, His2B:CG33880, His2B:CG33878, His2B:CG33870, Eb1, CG18135, trbd, rtv, l(2)09851, dmt, Smyd4-4, SkpB, His2B:CG33904, His2B:CG33898, His2B:CG33896, His2B:CG33894, His2B:CG33892,
His2B:CG33890, His2B:CG33882, His2B:CG33876, His2B:CG33874, His2B:CG33872, His2A:CG33865, His2A:CG33862, His2A:CG33850, His2A:CG33847, His2A:CG33844, His2A:CG33841, His2A:CG33838, His2A:CG33835, His2A:CG33832, His2A:CG33808, Dlic, CG9691, CG13314, pico, Nup205, GstE12, Gli, Uba1, Nuak, p23,
mRpL52, chif, ast, S, Pdcd4, CG12107, ImpL2, CG46460, Mnr, heix, E5, CG17328, grp, Debcl, velo, btd, Sbds, CrebB, lncRNA:CR46499, Amph, kis, CG2003, neo, Ppcs, CG9663,
ths, JTBR, CG42676, hbs, CG32259, jar, SP1173, ft, CkIalpha, twin, cav, Vsx1, Exn, CG7546, sdt, Gsc, Cul1, CG31522, CG12159, Snoo, RfC38, Pgant9, CG4751, aus, rgr,
SmD3, Oda, Lnpk, DIP-epsilon, CG3626, CG13982, Sans, SCCRO3, CG5888, CG5151, CG2975, Srrm1, CG3009, RpS11, CG7231, Act42A, knk, Tgi, CG43736, CG34193, CG14434, CG11034, Abp1, Cad74A, snRNP-U1-C,
gukh, tw, eIF3f1, aux, RhoGAP71E, CG7656, CG31516, Atox1, Alh, disco-r, CG34299, sd, sca, plum, heph, CG8034, Snx27, bur, lncRNA:CR43337, CG11050, RpS15, CG8306, CG4927, dnr1, Set8
